NR6A1 (nuclear receptor subfamily 6 group A member 1)
Homo sapiens, ChEA3 tissue library, endocrine glands

Content: genes co-expressed with the factor in samples of this tissue

Co-expressed genes (300):
STK31, SLC3A1, SMIM31, AC000367.1, ST8SIA1, MOGAT3, APOOL, KNL1, PDCD4, SNX31, ZBTB8A, NOX4, EEF1A1P31, NOG, PLD5, B3GAT2, UBTFL11, BUB1B, FGF8, KCNJ15, UPK1B, MARCHF6, CYP2C19, PCDHGA10, DIS3L,
HMGN1P14, RBFOX3, DDX4, AL353898.1, AC074019.2, ESRRB, MYADML, TPH1, RP13-93L13.2, HNF4A, KAT7, IL5RA, PRRG3, KLRK1, CFAP251, HIF3A, BUB3P1, SPATA4, RP1-34L19.1, TTPAL, FGF23, NCALD, RP11-43P5.1, LYPD4, GMFB,
SCYL3, TCL1B, AC073055.2, SCGB2A2, ZNF302, SEPTIN12, RP11-694O4.1, RASGEF1B, CACNA1A, RP11-680E19.1, AC010287.1, SINHCAFP3, RPL23AP15, KCNJ2, BTN3A2, LMOD3, ZNF26, GPR83, GDPGP1, LPIN3, AC005086.2, USP8, DPPA3, HEPACAM, FAM9C,
MACC1, HAUS3, MTCO1P53, AK9, SLC19A4P, ZNF688, BUB1, RNF168, ZNF570, CNDP1, RNF122, UBE2N, TNFRSF9, FOXP1, ITPRIPL1, AC111200.2, FZD7, SLC7A14, RPS6KA6, WIPF3, RBM22P2, SLC25A48, RPSAP48, RP3-499B10.3, CEP41,
PLEKHA3, SLFN12L, DNAJB5P1, RP11-462B18.1, CHMP4B, DAW1, MYOG, AC006509.7, MAEL, COL9A1, MIXL1, CNKSR2, ZRANB3, BPI, PHACTR1, TTC17, AFMID, TEX11, MYO15A, RPL12P13, DNAH3, C6orf163, MTND4P16, SYCP3, GRIN3B,
CLDN18, STMP1, KCNH6, MS4A10, PCDHB11, RP11-113I24.1, SLC2A4, VRK3, GPR35, MAST4, BMPR1B, RP11-38O23.4, SENP2, DPP6, ZNF99, SCN11A, MAFF, BTBD7P1, GTF2H5, GGT6, RP11-324H7.1, CFAP107, PDGFA, FCRL2, VRTN,
KHDC3L, CCDC170, MTND4P6, C17orf75, RBM20, ARHGEF26, SCAI, GRIN2A, LLNLF-187D8.1, IL1RAPL1, AKAP5, GPLD1, RP11-312J18.5, TNFSF13B, EFNA5, RP11-77H9.1, RPGRIP1, ARHGAP42P5, CLDN11, ADAMTS4, RNASE10, AIPL1, CEP126, CPEB1, LRG1,
SP110, LRRC4C, ZNG1E, FLG2, TTC28, ZNF546, SENP7, AL354828.1, ATAD3C, TUBB8, ARGFXP2, ONECUT3, RP11-44M6.3, GPM6A, CEP43, SHROOM1, STKLD1, CSMD3, CHST5, AC008686.1, SCRG1, ZNF439, FAM124A, KCNMB1, NPFFR1,
RRN3P3, ADGRD2, ZNF490, CNKSR3, RP11-111M22.2, DFFB, NANOG, PRKY, DNAH12, HRH4, CABP4, USHBP1, S100PBP, CIDECP1, DPPA4, EML6, RP11-617J18.1, LCA5L, SYNPO2L, CCDC28A-AS1, TMEM52B, STK33P1, RPS11P6, KLHL7, LIPH,
LCMT2, TRMT10C, CELF4, GPR85, CPAP, USP49, BMP3, IL10, LPAR4, MORN3, LIN52, THG1L, PAX5, GFOD1, ZNF100, FAM120C, CD300E, TPM4P1, ACTMAP, SFI1, KB-1980E6.2, APOBEC3D, LPAR3, RAD52, C10orf67,
ATP8B3, NOS2P3, SPIB, TADA2A, GJD2, PPM1K, DNAJC28, RP13-492C18.2, CTSV, CARMIL1, SUSD5, CTD-2521M24.4, CHRNE, GRM3, TRIM58, SLA2, CACNA1D, CABYR, CELA2B, NUDT6, SENP5, VENTX, PLAG1, SPANXN1, RAD51,
USE1, RHEBL1, MAGEH1, DAZL, AOC1, RP11-290O12.1, ANKS1B, CNOT9, KLF17, SPINK9, OR7D2, DYDC1, RP11-217O12.1, MS4A2, MLLT3, RPL21P10, RP11-484L7.1, PRXL2C, ARID5B, VPS33A, CCL3, SPDYE11, BACH2, ANKRD19P, NDST4
